Endoplasmic reticulum to nucleus signaling 1 (ERN1)
Therapeutic Target Database, clinical trial target

Gene: ERN1
Synonyms: Serine/threonine-protein kinase/endoribonuclease IRE1; Ire1-alpha; IRE1a; IRE1; Inositol-requiring protein 1; hIRE1p; Endoplasmic reticulum-to-nucleus signaling 1
Class: Kinase
Function: In unstressed cells, the endoplasmic reticulum luminal domain is maintained in its inactive monomeric state by binding to the endoplasmic reticulum chaperone HSPA5/BiP. Accumulation of misfolded protein in the endoplasmic reticulum causes release of HSPA5/BiP, allowing the luminal domain to homodimerize, promoting autophosphorylation of the kinase domain and subsequent activation of the endoribonuclease activity. The endoribonuclease activity is specific for XBP1 mRNA and excises 26 nucleotides from XBP1 mRNA. The resulting spliced transcript of XBP1 encodes a transcriptional activator protein that up-regulates expression of UPR target genes. Acts as an upstream signal for ER stress-induced GORASP2-mediated unconventional (ER/Golgi-independent) trafficking of CFTR to cell membrane by modulating the expression and localization of SEC16A. Serine/threonine-protein kinase and endoribonuclease that acts as a key sensor for the endoplasmic reticulum unfolded protein response (UPR).

Drugs by highest clinical status
Phase 1/2: ORIN1001
Patented: US9040714, 7 (inhibitor); T8361 (inhibitor); US8614253, 29-1 (inhibitor); US8614253, 32-5 (inhibitor); US8614253, 29-19 (inhibitor); 879325-11-8 (inhibitor); AC1LE05K (inhibitor); US8614253, 32-4 (inhibitor); BB 0223767 (inhibitor); US9241942, 32-12 (inhibitor); US9040714, 155 (inhibitor)
Investigative: PMID24749861C34 (inhibitor); APY29
